# positive regulation of growth factor dependent skeletal muscle satellite cell proliferation

Organism: Mus musculus
Source: Gene Ontology annotations
Aspect: biological process
Evidence codes: IEA electronic annotation; ISO sequence orthology

Any process that activates or increases the frequency, rate or extent of satellite cell proliferation; dependent on specific growth factor activity such as fibroblast growth factors and transforming growth factor beta.

Genes annotated directly (2):
- Jak2 (Janus kinase 2): involved in, ISO; IEA
- Stat3 (signal transducer and activator of transcription 3): involved in, ISO

Identifier: GO:1902728
Parent terms: is a positive regulation of skeletal muscle satellite cell proliferation
